Organism: Homo sapiens
Source: Gene Ontology annotations
Aspect: biological process
Evidence codes: IDA direct assay

Genes annotated directly (1):
- FUT8 (fucosyltransferase 8): involved in, IDA PMID:17172260

Further genes annotated to more specific terms (6):
FCSK, FPGT, FUOM, GFUS, GMDS, SLC35C1

GO term: GDP-L-fucose metabolic process
The chemical reactions and pathways involving GDP-L-fucose, a substance composed of L-fucose in glycosidic linkage with guanosine diphosphate.
Identifier: GO:0046368
Synonyms: GDP-L-fucose metabolism
Parent terms: is a nucleotide-sugar metabolic process
Child terms with annotated genes: GDP-L-fucose biosynthetic process (6)
